Organism: Saccharomyces cerevisiae
Source: YeastEnrichr library GO Molecular Function 2018
Set type: genes annotated to a Gene Ontology molecular function

Genes (9):
- AAP1 (arginine/alanine aminopeptidase)
- APE1 (metalloaminopeptidase APE1)
- APE2 (metallo-aminopeptidase)
- APE4 (aspartyl aminopeptidase)
- DUG1 (metallodipeptidase)
- ECM14 (putative metallocarboxypeptidase)
- MAP1 (methionine aminopeptidase MAP1)
- MAP2 (methionine aminopeptidase)
- TMA108 (Tma108p)

Gene list: metalloexopeptidase activity (GO:0008235)
